# congenital hypomyelinating neuropathy 2

Organism: Xenopus laevis
Source: Alliance of Genome Resources disease annotations
Evidence codes: IEA electronic annotation

A congenital hypomyelinating neuropathy that has material basis in heterozygous mutation in the MPZ gene on chromosome 1q23.

Associated genes (2):
- mpz.L (myelin protein zero L homeolog): implicated via orthology, IEA based on MPZ (Hsa)
- mpz.S (myelin protein zero S homeolog): implicated via orthology, IEA based on MPZ (Hsa)

Identifier: DOID:0070679
Synonyms: CHN2
Parent terms: is a autosomal dominant disease; is a congenital hypomyelinating neuropathy
